# ID1

Organism: Homo sapiens
Source: miEAA, miRTarBase mature

microRNAs (8):
hsa-miR-381-3p hsa-miR-124-3p hsa-miR-215-5p hsa-miR-100-5p hsa-let-7c-5p hsa-miR-192-5p hsa-miR-26b-5p hsa-miR-520h
